Organism: Danio rerio
Source: ZFIN single-gene phenotypes, by affected structure or process
Aspect: zebrafish anatomy

Genes whose perturbation gives this phenotype (16):
- bmp4 (bone morphogenetic protein 4): (decreased size) WT + MO3-bmp4 ZDB-PUB-081029-11
- dharma (dharma): (hypoplastic) dharma<m168/m168> (AB) ZDB-PUB-970210-6; (aplastic) dharma<m168/m168> (AB) ZDB-PUB-970210-10
- eaf1 (ELL associated factor 1): (decreased length) AB + MO1-eaf1 ZDB-PUB-090424-17
- eaf2 (ELL associated factor 2): (decreased length) AB + MO1-eaf2 ZDB-PUB-090424-17
- foxa3 (forkhead box A3): (decreased width) WT + MO1-foxa3 + MO2-foxa3 ZDB-PUB-101222-49
- foxh1 (forkhead box H1): (aplastic) foxh1<pr1/pr1> ZDB-PUB-110609-58; (morphology) foxh1<m768/m768> ZDB-PUB-110609-58
- gdf3 (growth differentiation factor 3): (absent) gdf3<zy52/zy52> (AB) ZDB-PUB-171117-6; (absent) gdf3<zy51/zy51> (AB) ZDB-PUB-171117-6
- greb1 (growth regulating estrogen receptor binding 1): (position) greb1<zf1050/zf1050> ZDB-PUB-170614-5
- ipo8 (importin 8): (decreased distribution) ipo8<idv8/idv8> (TU) ZDB-PUB-210520-9
- marchf5 (membrane-associated ring finger (C3HC4) 5): (spatial pattern) WT + MO1-marchf5 ZDB-PUB-200108-24
- noto (notochord homeobox): (decreased width) WT + MO2-noto ZDB-PUB-101222-49; (aplastic) noto<m614/m614> (AB) ZDB-PUB-970210-10; (cell fate commitment disrupted) noto<n1/n1> (AB) ZDB-PUB-961014-389
- tbx16 (T-box transcription factor 16): (decreased distribution) WT + MO3-tbx16 ZDB-PUB-200430-5
- tbxta (T-box transcription factor Ta): (absent) WT + MO1-tbxta ZDB-PUB-200430-5
- vangl2 (VANGL planar cell polarity protein 2): (increased width) vangl2<tk50f/tk50f> ZDB-PUB-970210-12; (decreased length) vangl2<tk50f/tk50f> ZDB-PUB-970210-12
- wnt11f2 (wnt 11, family member 2): (increased width) wnt11f2<tz216/tz216> ZDB-PUB-970210-16; (increased width) wnt11f2<tx226/tx226> ZDB-PUB-970210-16
- wnt5b (wingless-type MMTV integration site family, member 5b): (decreased length) WT + MO1-wnt5b ZDB-PUB-111115-2

Phenotype: axial chorda mesoderm
Notochord rudiment.
Identifier: ZFA:0000091
Synonyms: chorda mesoderm; chordamesoderm; presumptive notochord
Parent terms: is a anatomical entity; is a presumptive structure; part of axial mesoderm
